# NOONAN SYNDROME-LIKE DISORDER WITH LOOSE ANAGEN HAIR

Organism: Homo sapiens
Source: Harmonizome dataset CTD Gene-Disease Associations
Set type: disease
Association: gene-disease associations by manual literature curation
Measurement: association by literature curation

Noonan-like syndrome with loose anagen hair (NS/LAH) is a Noonan related syndrome, characterized by facial anomalies suggestive of Noonan syndrome (see this term); distinctive hair anomaly described as loose anagen hair syndrome (see this term); frequent congenital heart defects; distinctive skin features with darkly pigmented skin, keratosis pilaris, eczema or occasional neonatal ichtyosis (see this term); short stature often associated with a GH deficiency and psychomotor delays. (Orphanet Rare Disease Ontology, Orphanet_2701)

Genes (1):
SHOC2

Link: http://ctdbase.org/detail.go?type=disease&acc=OMIM:607721
